THPO (Homo sapiens): relations recorded in MSigDB transcription factor motif sets

THPO has its expression controlled by CUX1; EGR2; ESRRA; JUN; LEF1; MAZ; MYOD1; PAX4; PITX2; PPARA; REPIN1; STAT5B; TCF3; TFAP4.